proton-transporting ATP synthase activity, rotational mechanism
Nakaseomyces glabratus CBS 138, Gene Ontology annotations

Enables the synthesis of ATP from ADP and phosphate by the transfer of protons from one side of a membrane to the other by a rotational mechanism driven by a gradient according to the reaction: ADP + phosphate + 5 H+(out) => ATP + H2O + 4 H+(in).

Identifier: GO:0046933
Synonyms: hydrogen ion transporting ATP synthase activity, rotational mechanism
Parent terms: is a proton channel activity; is a ligase activity
Aspect: molecular function
Evidence codes: IEA electronic annotation; ISO sequence orthology

Genes annotated directly (4):
- ATP16 (F1F0 ATP synthase subunit delta): enables, IEA
- ATP6: contributes to, ISO PMID:12527359
- ATP8: contributes to, ISO PMID:12527359
- ATP9: contributes to, ISO PMID:12527359
